Gene list: HNF1A
Organism: Mus musculus
Source: Enrichr library JASPAR PWM Mouse 2025
Set type: genes with a predicted binding motif of a transcription factor near the promoter
Resource: https://jaspar.elixir.no/

Genes (2500):
A1cf, A4gnt, Aacs, Aadacl3, Aadacl4, Aar2, Aars1, Abca12, Abca13, Abca7, Abcb1b, Abcb5, Abcb8, Abcc12, Abcc2, Abcf1, Abhd11, Abhd14a, Abhd14b, Abo, Abra, Abraxas2, Acacb, Accsl, Ace2,
Acer1, Ccr9, Ackr4, Aco2, Acot1, Acot6, Acot9, Acox3, Acp5, Acrv1, Acsl5, ACSM2B, Acss3, Acta2, Actl6a, Actl7a, Actmap, Actrt1, Acvr1c, Acy1, Adad1, Adam20, Adam21, Adam28, Adamdec1,
Adamts12, Adamts6, Adamtsl2, Adcy10, Adcy6, Adcy8, Adgb, Adgre1, Adgrf1, Adgrg4, Adgrg5, Adgrl2, Adgrl4, Adora3, Adra2c, Afm, Agap2, Agbl1, Agmat, Agmo, Agr3, Agtr1a, Agtrap, Ahcyl2, Aif1l,
Ak9, Akap14, Akap3, Akap5, Akirin2, Akr1b10, Akr1e1, Akt2, Alas2, Aldh1a1, Aldh3b2, Aldh4a1, Alkbh8, Alms1, Alpk1, Alpk2, Alpk3, ALPP, Alyref, Amacr, Ambn, Ambp, Ambra1, Amelx, Amigo1,
Amn, Amt, Anapc15, Ang, Angel1, Angpt1, Angptl3, Angptl7, Ankar, Ankef1, Ankfy1, Ankrd13c, Ankrd2, Ankrd31, Ankrd33, Ankrd34c, Ankrd37, Ankrd45, Ankrd61, Anks6, Ankub1, Antxrl, ANXA8L1, Anxa9, Aoc1, Dao,
Aox1, Ap1m1, Ap1m2, Ap1s3, Apcdd1, Apcs, Apex2, Aph1a, Apobec2, Apobec4, Apobr, Apoc2, Apod, Apof, Apol6, Apol7a, Apom, AQP12B, Aqp4, Aqp6, Aqp9, Aqr, Arb2a, Arf4, Arfgap1,
Arfgef3, Arhgap11a, Arhgap18, Arhgap10, Arhgap29, Arhgap42, Arhgef12, Arhgef26, Arhgef37, Arhgef7, Arl14, Arl2bp, Arl6ip5, Armc10, Armh4, Arpc1b, Arpp19, Arrdc5, Arsa, Art4, Art5, Asb15, Asb4, Asb6, Ascc3,
Ascl4, Asf1a, Astn1, Atad1, Atad5, Atf7ip, Atg4a, Atosb, Atp10d, Atp11b, Atp12a, Atp13a4, Atp4a, Atp6v0e2, Atp7b, Atraid, Atxn1l, Azgp1, B3gnt5, B4galnt1, B4galt4, B4galt7, Baat, Bahd1, Batf3,
Baz1a, Bbip1, Bbox1, Bbs2, Bcas1, Bcl2l1, Bcl2l14, Bcl2l15, Bcl6b, Bco1, Bdh1, Bdh2, Bend7, Bex2, Bglap, Bhlha9, Bhmt, Bin3, Birc6, Birc7, Bloc1s2, Bmp5, Bmx, Bnip1, Bpifa2,
Bpifb1, Bpifb4, Brca1, Bri3bp, Brsk1, Bsdc1, Btbd19, Btn2a2, Btnl4, Btnl9, Bub3, Bud23, C1qtnf2, C1qtnf3, C1qtnf5, C1qtnf7, C1ra, C1s1, C4a, C8g, Ca1, Ca8, Cab39, Cab39l, Cabyr,
Cacna1f, Cacna2d4, Cacng1, Cacng8, Cactin, Calcrl, Calhm6, Calml3, Camk1g, Cand2, Capn3, Capn8, Capns1, Capsl, Capza1, Cpb2, Cpb1, Card6, Carmil2, Casp1, Catsperh, Cavin2, Cbarp, Cbln2, Cbr1, Cby3,
Ccbe1, Ccdc107, Ccdc146, Ccdc150, Ccdc167, Ccdc17, Ccdc184, Ccdc187, Ccdc192, Ccdc195, Ccdc196, Ccdc33, Ccdc54, Ccdc60, Ccdc70, Ccdc8, Ccdc81, Ccdc87, Cchcr1, Ccl17, CCL21, CCL23, Ccl27a, Ccl8, Ccm2,
Ccn6, Ccno, Ccr1, Ccr2, Ccr5, Ccr6, Ccr7, Ccs, Cct6b, CCT8L2, Cd109, Cd151, Cd163, Cd177, Cd180, Cd1d1, Cd200r1, Cd209a, Cd24a, Cd300e, Cd300lf, Cd320, Cd40, Cd47, Cd55,
Cd84, Cd86, Cd8a, Cdc37l1, Cdc42ep1, Cdc5l, Cdca7l, Cdcp2, Cdh11, Cdh13, Cdh15, Cdh17, Cdh19, Cdh9, Cdhr2, Cdhr3, Cdhr4, Cdk20, Cdk2ap1, Cdkn2aip, Cdkn2c, Cdpf1, CDY2A, Cebpd, Cela3a,
Celf6, Cenpe, Cenpf, Cenpi, Cenpk, Cep162, Cep19, Cep41, Cers1, Cers6, Ces1g, CES2, Cfap141, Cfap44, Cfap45, Cfap58, Cfap61, Cfap95, Cfb, Cfh, Cfhr1, Champ1, Chchd4, Chd1, CHD9NB,
Chgb, Chia1, Chpt1, Chrm3, Chrnb3, Chrnd, Chrng, Chst11, Chst4, Chtop, Churc1, CHURC1-FNTB, Cimap1c, Cimap2, Cimap3, Cimip2a, Cimip2b, Cimip3, Cirop, CKMT1B, Cks1b, Cks2, Clasp1, CLCA4, Clcnka,
Cldn16, Cldn17, CLDN34, Cldnd1, Clec10a, Clec11a, Clec12a, Clec2d, Clec3b, CLEC4C, Clec4d, Clec4n, Clec7a, Clip4, Clk4, Clnk, Clpb, Clrn3, Clstn1, Clta, Clvs1, Cma1, Cmklr1, Cmss1, CMTM2,
Cmtm6, Cnga3, Cnga4, Cngb1, Cnn2, Cnnm2, Cnot11, Cnot3, Cnpy2, Cnrip1, Cntf, Cntn6, Coasy, Cog2, Col11a1, Col20a1, Col4a6, Col9a1, Colq, Commd10, Commd9, Copa, Cope, Cops4, Coq2,
Coro1a, Coro1c, Cox19, Cox4i2, Cox5b, Cox6b1, Cpa4, Cpeb4, CPHXL, Cpq, Crb1, Creb3l3, Creb3l4, Crisp3, Crispld1, Crls1, Crnkl1, Crnn, Crocc2, Cryab, Csf1r, Csf2, Csf2rb, Csmd3, Csn1s1,
Cspg4, Csrnp3, Csrp1, Csrp3, Cst3, Cst8, CST9L, Csta1, Cstb, Cstl1, CTAG1B, Ctc1, Ctla4, Ctps2, Ctrb1, Ctse, Ctsh, Ctxn1, Cubn, Cul2, Cwc22, Cx3cr1, Cxadr, Cxcl10, Cxcl12,
Cxcl3, Cxxc1, Cyb5r1, Cyb5r4, Cyb5rl, Cyfip1, Cyp1a2, CYP21A2, Cyp26a1, CYP2A7, CYP3A5, Cyp4b1, CYP4F12, CYP4F2, CYP4F8, Cyyr1, Dab2, Dalrd3, Dapk1, Dbr1, Dcaf1, DCAF4L2, Dcaf8, Dcbld1, Dcp1b,
Dcstamp, Dct, Dctn3, Dcun1d1, Dcx, Ddit4l, Ddx18, Ddx28, Ddx41, Ddx46, Ddx56, Def8, Defa6, DEFB105B, DEFB115, DEFB132, Defb36, Dffa, Dgke, Dglucy, Dhcr7, Dhdds, Dhfr, DHRS4L2, Dhrs7,
Dhrs9, Dhx16, Dio2, Dis3l, Dis3l2, Disp3, Dkk2, Dkk4, Dmap1, Dmrt1, Dmrta1, Dmtf1, Dmtn, Dnah5, DNAH7, Dnah8, Dnaja1, Dnajb11, Dnajb7, Dnajb8, Dnajc10, Dnajc14, Dnajc22, Dnajc6, Dnajc7,
Dnali1, Dnase1l2, Dnhd1, Dock11, Dok3, Dpagt1, Dpep2nb, Dph5, Dpm3, Dpp3, Dppa2, Drp2, Drc2, Drc5, Drg2, Dsc3, Dscam, Dsg1a, Dsg4, Dstn, Dtd1, Dtwd2, Duox1, Duoxa1, Dusp10,
Dusp12, Dusp14, Dusp22, Dusp28, Dusp9, DYNLT1, DYNLT2, Dynlt2b, Dyrk1b, E4f1, Ear3, Eci1, Eci2, Ecm2, Ecrg4, Edaradd, Edc4, Edn3, Edrf1, Eef1g, Eeig1, Efcab10, Efcab5, Efcab9, Efhc2,
Efna2, Egfr, Eif1ax, Eif2b1, Eif3f, Eif3j1, Eif4a2, Eif4a3, Eif4ebp1, Eif4g3, Elac2, Elmo3, Elovl5, Elp3, Emc10, Emc6, Emp3, Enam, Endou, Enkd1, Enkur, Enpep, Enpp2, Enpp7, Enthd1,
Entpd8, Epb41l1, Epcip, Ephx4, Epm2aip1, Epor, Epx, Erap1, Erfl, Erg, Ergic1, Erh, Erich4, Erlin2, Ermap, Ermard, Ess2, Ets1, Etv1, Etv3, Etv4, Eva1b, Eva1c, Evi2a, Exoc3l4,
Exoc6, Ezh2, F12, F13a1, Trf, Faap24, Fabp2, Fabp6, Faim, Faim2, Fam110a, Fam111a, Fam114a1, Fam117a, Fam120b, Fam120c, Fam124b, Fam131c, Fam13a, Fam13c, Fam167a, Fam168a, Fam170a, Fam177a, Fam180a,
Fam185a, Fam186a, Fam187a, FAM236B, Fam50a, Fam81b, FAM90A19, FAM9B, Fanca, Fancd2os, Fanci, Fasn, Fate1, Fbll1, Fbln7, Fbxl13, Fbxl15, Fbxo15, Fbxo21, Fbxo34, Fbxw20, Fbxw9, FCGR2C, Fcmr, Fdft1,
Fem1c, Fer1l5, Fer1l6, Fetub, Ffar4, Fgb, Fgd1, Fgd5, Fgf1, Fgf10, Fgf7, Fgfbp1, Fgfr1, Fgfr4, Fgl2, Fhit, Fhl2, Filip1l, Fkbp14, Flg2, Fmn2, Fmo3, Fmo4, Fndc5, Fndc7,
Fndc8, Fnip1, Focad, Foxj3, FPGT-TNNI3K, Fpr1, Fpr2, Fras1, FRG2C, Frmd3, Frmpd2, Frmpd4, Frrs1, Fstl1, Fstl4, Fth1, FTL, Fut9, Fxyd2, Fyb1, G6pc2, Gabarap, Gabarapl1, Gabra3, Gabrd,
Gabrg2, Gabrp, Gabrr1, Gabrr2, Gak, Gal3st4, Galnt12, Galnt17, Galnt18, Galnt6, Galntl5, Galp, Galr2, Gamt, Gapdh, Garin5a, Gas2l2, Gas7, Gask1b, Gata6, Gbp2, Gbp6, Gcc2, Gcg, Gchfr,
Gcm1, Gcm2, Gcnt3, Gcnt4, Gcsam, Gdap1, Gdap2, Gdf9, Gdpd3, Gfm1, Gga1, Ghrh, Ghrhr, Ghsr, Gins1, Gins3, Gja10, Gjb1, Glipr1l2, Glmp, Glo1, Glrx5, Glyat, Cycs, Gm14569,
Gml, Gmnn, Gmppb, Gmpr, Gna15, Gnas, Gnat2, Gnat3, Gng3, Gngt2, Gnrh1, GOLGA8G, Golgb1, Gopc, Gorasp1, Gp9, Gpam, Gpatch2, Gpatch2l, Gpc5, Gpd1, Gpr149, Gpr55, Gpr61, Gpr63,
Gpr68, Gpr82, Gpr87, Gps2, Gpx1, Gpx2, Gramd2b, Grb7, Gria3, Gria4, Grin3b, Grk6, Grm5, Grm6, Grpel1, Gsdma, Gsdmc, Gsdmd, Gsg1, Gsk3a, Gspt2, Gstm1, Gstt4, Gtf2a2, Gtf2h3,
Gtf2h4, Gtsf1, Guca2b, Gucy1a1, Gucy2f, Guf1, Gys2, Gzmb, H1f7, H2ac4, H2al3, H2bc13, H2bc4, H3c13, H4C15, Hadhb, Has3, Haus5, Havcr1, HBA2, HBE1, Hbq1a, Hc, Hdac4, Hdac6,
Hdgfl2, Heatr4, Heatr6, Heca, Hectd3, Hemgn, Hepacam, Hepacam2, Heph, Hey2, Hibch, Hid1, Higd1b, Higd2a, Hint3, Hkdc1, HLA-DOA, HLA-DOB, Hmgb4, Hmx2, Hnf1a, Hnf4g, Hnrnpm, Hoatz, Hopx,
Hoxa10, Hoxb2, Hoxb4, Hoxb8, Hoxc10, Hoxc5, Hoxd12, Hp1bp3, Hps1, Hps3, Hrh4, Hrnr, Hs3st1, Hsd17b1, Hsd17b10, Hsd17b14, Hsd17b4, Hsd3b1, Hsd3b7, Hsf2, Hsf4, Hsh2d, Hspb1, Hspb3, Hspe1,
Htatip2, Htr1a, Htr2b, Htr3b, Htra1, Hvcn1, Hyal3, Hyal4, Iapp, Icam2, Idh3b, Idi2, Ido2, Ier3, Ifi211, Ifit1bl2, Ifitm10, Ifna7, Ifnar2, Ifnb1, Ifng, Ifnk, Ifrd2, Ift122, Ift22,
Ift43, Ift70b, Iftap, Igfbp1, Igsf23, Igsf8, Ikzf3, Il11ra1, Il12a, Il12rb1, Il12rb2, Il17f, Il17rc, Il18rap, Il1rn, Il20, Il22ra1, Il22ra2, Il23a, Il23r, Il3, Il36b, Il4, Il5, Impa1,
Impg1, Ing4, Inhbe, Inhca, Inmt, Insc, Intu, Ip6k2, Iqcf1, Iqcf3, Iqcj, Irag2, Irak2, Irgm1, Isca2, ISOC2, ISY1-RAB43, Itga7, Itgax, Itgb1bp2, Itgb6, Itgbl1, Itih2, Itih6, Itln1,
Iyd, Izumo3, Izumo4, Jagn1, Jakmip1, Jcad, Jdp2, Jpt2, Kank1, Kash5, Kat2a, Kcnab3, Kcne1, Kcne4, Kcnh8, Kcnip3, Kcnk13, Kcnk15, Kcnma1, Kcnn3, Kcnq2, Kctd4, Kel, KHDC1L, KIAA2012,
Kif14, Kif20b, Kif21b, Kif5c, Kifc1, KIR2DL4, Kiss1, Kit, Klc1, Klf18, Klf6, Klhl24, Klhl34, Klhl38, Klk1, Klk11, Klk13, Klk14, Klk4, Klk8, Klrb1, Klrc1, Kng1, Kpna2, Krt14,
Krt2, Krt23, Krt24, Krt27, Krt33a, Krt5, KRT6C, Krt73, Krt85, Krtap1-4, KRTAP10-11, KRTAP13-2, KRTAP13-3, Krtap27-1, Krtap3-1, Krtap3-3, Krtap4-1, KRTAP4-3, KRTAP4-5, Krtap5-2, Kti12, Ktn1, Kyat3, L1cam, L1td1,
Lactbl1, Lad1, Lama2, Lamc3, Lamp2, Lamp5, Lancl2, Larp6, Larp7, Lars1, Lce1m, Lcn12, Lcn6, Lcn9, Lcp2, Ldha, Ldhc, Leap2, Lect2, Lef1, Leprot, Leprotl1, Lgals4, Lgals8, Lgalsl,
Lgi1, Lgi4, Lgsn, Lhfpl5, LILRB5, Lim2, Lime1, Lipf, Lipt2, Llph, Lman1l, Lmcd1, Lmf1, Lmnb2, LOC107987479, LOC112694756, LOC124905743, LPA, Lpar6, Lpin3, Lratd2, Lrguk, Lrif1, Lrig3, Lrit1,
Lrpprc, Lrrc19, Lrrc20, Lrrc24, Lrrc26, Lrrc31, LRRC37A2, Lrrc51, Lrrc69, Lrrc71, Lrrc74a, Lrrfip2, Lrrk2, Lrrtm2, Lrrtm4, Lsm2, Lsm4, Lum, Ly6g5c, Ly6l, LY6S, Ly96, Lyg1, Lyrm2, Lyz1,
Lzts1, Lzts2, Mab21l1, Macc1, Magea10, Mageb2, Mageb5, Mageb6-ps, Mansc4, Map1s, Map2k6, Map3k14, Map3k19, Map4k3, Map7d3, Mapk1, Mapk8ip2, Mapkap1, Mapre2, Mapre3, MBD3L5, Mbd4, Mboat2, Mboat4, Mchr1,
Mcm7, Mcm8, Mcm9, Mcts1, Mdc1, Mdfic2, Mdk, Mdm4, Med21, Med27, Med29, Med30, Mef2d, Megf8, Mertk, Mesp1, Mettl21c, Mfge8, Mfhas1, Mfn1, Mga, Mgam, Mgst1, Mgst2, Mid2, Miip,
Mindy4, Mitf, MIURF, Mlf1, Mlh1, Mlh3, Mllt11, Mmd, Mmp12, Mmp13, Mmp14, Mmp16, Mmp19, Mmp7, Mmrn1, Mnat1, Mob3a, Mobp, Mocos, Mocs1, Mogat1, Mogat2, MORC2, Mpdu1, Mpeg1,
Mpg, Mphosph9, Mplkip, Mpz, Mpzl2, Mrap2, Mrc1, Mrgprx1, Mrnip, Mro, Mroh2a, Mroh7, Mrpl1, Mrpl18, Mrpl32, Mrpl36, Mrpl37, Mrpl40, Mrpl41, Mrps10, Mrps17, Mrps27, Ms4a1, Ms4a12, MS4A4E,
Ms4a5, MS4A6A, Ms4a8a, MSANTD3-TMEFF1, Msantd4, Msantd5, Msgn1, Msh3, Msl3l2, Mt3, Mterf1a, Mthfsd, Mtln, Mtm1, Mtmr2, Mto1, Mtrfr, Muc15, Mucl3, Mug2, Musk, Mybbp1a, Mycbpap, Mycl, Myd88,
Myh1, Myh15, Myh7b, Myl3, Mylip, Mynn, Myo1a, Myo1e, Nmi, Myo3a, Myo5c, Myoz3, Mypn, Myrfl, Myrip, N4bp2, N4bp2l1, Naa15, Naaladl1, Nab2, Nadk, Nadk2, Naf1, Naga, Naif1, Nanos2,
Nat8, Nav2, Nbr1, Ncan, Ncbp3, Nceh1, Ncoa3, Ndc1, Ndn, Ndor1, Ndp, Ndrg4, Ndufa2, Ndufa5, Ndufa7, Ndufab1, Ndufaf6, Ndufb1, Ndufb4, Ndufs6, Ndufs8, Ndufv1, Nectin3, Nectin4, Nedd4l,
Neu4, Nfatc3, Ngly1, Nhlrc1, Nid1, Nipsnap3a, Nkain4, Nlrc4, Nlrp14, Nlrp3, Nlrp4e, Nlrp9b, Nme2, Nmur2, Nobox, Noc2l, Noct, Nod1, Nolc1, Nop16, Notch2, Noxred1, Npc2, Npdc1, Nphp1,
Nppc, Npr2, Nprl2, Nps, Nr0b1, Nr1d1, Nr2c2ap, Nr2e3, Tec, Nr5a2, Nras, Nsd3, Nsmce4a, Nsun5, Nsun6, Ntm, Ntmt2, Ntng2, Nubpl, Nudt16, Nudt22, Numbl, Nup160, Nupr1, Nwd1,
Nxf2, Nxpe2, Nxph2, Nyap2, Oas1b, Oca2, Ociad2, Odaph, Odf1, Ogn, Ogt, Oit3, Olfm3, Olig3, Omd, Oplah, Oprl1, Or10a3, OR10AG1, Or10c1, OR10G2, OR10H2, OR10H3, Or10j5, Or10p1,
Or10q1, Or10w1, Or10x1, Or11h4, OR12D3, Or13d1, OR14A2, OR14C36, Or14j1, OR1F1, Or1r1, OR2A1, Or2a12, Or2a14, OR2A2, Or2a25, Or2ag2, OR2AJ1, OR2AP1, Or2h1, Or2l13, OR2L8, Or2t1, Or2t35, OR2T5,
OR2T7, Or2v1, Or2w1, Or2y1, Or3a1, OR4A16, Or4a47, Or4b1, Or4c11, Or4c12, Or4c15, OR4C16, Or4c3, OR4C45, OR4C46, OR4C6, Or4d10, Or4d11, Or4d2, Or4d6, Or4f15, Or4f17, Or4k15, Or4l1, Or4s2,
OR4X2, OR51C1, Or51e1, Or51e2, Or51i1, Or51l1, Or51m1, Or51q1, Or51s1, Or52a5, Or52e2, Or52m1, Or52n2, Or52n4, Or52p1, Or52r1, Or56a3, Or56b1, Or56b2, OR56B4, OR5AC2, Or5al1, Or5an1, Or5b12, Or5b21,
Or5b3, Or5d18, OR5H15, Or5k3, OR5K4, OR5M1, Or5m11, OR5P2, OR5P3, OR5T2, OR5T3, Or5v1, OR5W2, Or6b1, Or6b3, Or6c1, Or6c6, Or6c70, Or6c74, Or6c75, Or6f1, Or6k3, Or6k6, Or6x1, OR7A17,
OR7C2, OR7D4, OR7E24, OR7G1, OR7G2, OR7G3, Or8a1, Or8b12, Or8b3, Or8d1, Or8d2, OR8G5, OR8H3, Or8i2, Or8k1, Or8k3, Or9a4, Or9i1, Or9k2, Or9q2, Orm2, Osbpl11, Osbpl7, Oser1, Osgin2,
Osr2, Otc, Otog, Otol1, Mia, Otp, Otub2, Otud5, Otx2, Ovgp1, Oxa1l, Oxct2a, Oxsm, P2ry12, P2ry13, P3h2, Pabir3, Pabpc4l, Pabpc6, Paf1, Pagr1a, Palm, Palmd, Pals2, Pam16,
Pamr1, Paqr7, Pard3, Park7, Parp6, Pars2, Parvg, Pate1, Patj, Patl2, Pax1, Pax2, Pax5, Pax6, Pbk, Pcdh8, Pcdha11, Pcdha4, Pcdhac2, Pcdhb13, Pcdhb15, Pcdhb16, Pcdhb2, Pcdhb4, Pcdhb5,
Pcdhga1, Pcdhga12, Pcdhga4, Pcdhgb1, Pcgf1, Pclo, Pcnt, Pcnx4, Pdcd1lg2, Pdcd4, Pdcl3, Pde2a, Pde4d, Pde5a, Pde6a, Pde7b, Pdgfa, Pdgfc, Pdha2, Pdk2, Pdzd2, Pebp1, Pebp4, Pef1, Percc1,
Pet100, Pex11b, Pgbd5, Pgc, Pglyrp1, Pglyrp2, Pgp, Pgpep1l, Pgrmc1, Pheta2, Phex, Phf11, Phldb3, Phox2b, Pias1, Pias3, Pigo, Pigx, Pik3cg, Pikfyve, Pip5kl1, Pitx2, Pja1, Pkig, Pkmyt1,
Pknox1, Pla2g5, Plac1, Plac9, Plagl1, Plat, Plau, Plcb1, Plcz1, Plekha3, Plekha8, Plekhb2, Plk4, Plod3, Plpbp, Plppr2, Pls3, Plscr1, Plscr4, Pm20d1, Pmch, Pmel, Pmfbp1, Pnkd, Pnldc1,
Pnliprp1, PNMA6F, Pnpla7, Pnpt1, Poc5, Pofut4, Poglut3, Poldip2, Pole4, Polh, Poli, Polr1a, Polr1e, Polr1f, Rbp4, Polr2f, Pomp, Popdc1, Popdc3, Pot1a, Potefam1, Pou3f4, Ppic, Ppid, Ppif,
Ppp1r17, PPP1R2B, Ppp1r35, Ppp1r3a, Ppp1r9b, Ppp2r1b, Ppp4r3c1, Ppp6r2, Ppt2, Ppwd1, Ppy, Praf2, PRAMEF7, Prdm10, Prdx5, Prelid1, Prelid3a, Prex2, Prickle3, Prim1, Prkab2, Prkcq, Prkd2, Rax, Prl,
Prlr, Prnp, Proc, Proca1, Prok1, Prop1, Proz, Prpf8, Prps1l1, Prpsap1, Prr18, PRR23B, Prrc1, Prrt1, Prss2, Prss37, Prss54, Prss55, Prss56, Prss57, Psma2, Psma3, Psma7, Psmb8, Psmc3ip,
Psmd10, Psme2, Psmf1, Psmg4, Ptafr, Ptbp2, Ptcd2, Ptdss2, Ptn, Ptpn5, Ptpre, Pttg1ip2, PWWP4, Pxdn, Pxmp2, Pzp2, Rab19, Rab2a, Rab33a, Rab43, Rab5c, Rabggtb, Rad18, Rad51c, Raet1e,
Rag1, Ranbp3l, Rangrf, Rapgef1, Rapgef5, Rapsn, RASA4B, Rasgrp1, Rasl10a, Rassf10, Rassf9, Raver2, Rb1cc1, Rbbp6, Rbl2, Rbm12b1, Rbm15, Rbm25, Rbm28, Rbm8a, Rbms2, Rbmxl1, RBMY1D, Rbp1, Rcan1,
Rcan2, Rccd1, Rd3l, Rdh12, Rdh14, Rdh16, Reck, REG1B, Rest, Retnlb, Rexo2, Rflna, RFPL4AL1, Rftn2, Rgs14, Rgs3, Rhag, Rhog, Rhot1, Ribc1, Rimbp2, Rims3, Rin3, Rint1, Ripor1,
Rit2, Rlbp1, Rln1, Rmc1, RNASET2, RNF113A, Rnf138, Rnf139, Rnf144b, Rnf150, Rnf167, Rnf17, Rnf213, Rnf25, Rnps1, Robo4, Ropn1, Rora, Rpf1, Rpl18a, Rpl22l1, Rpl23a, Rpl3l, Rpl6, Rplp1,
Rps14, Rps15, Rps19bp1, Rps28, Rps9, Rptor, Rpusd2, Rreb1, Rrh, Rrn3, Rrp15, Rsl1d1, Rsph14, RSPH3, Rsph4a, Rtl1, Rtl8c, S100a14, S100a2, S100a3, S100a9, Sack1f, Sacs, Samd13, Samd14,
Samd15, Saxo1, Saxo4, Saxo6, Sbk3, Scamp5, Scara3, Scarf2, Scart1, Scel, Scn10a, Scn2b, Sco2, Scrg1, Scrn2, Scrt2, Scube1, Sdhaf1, Sdhaf4, Sdhb, Sdhd, Sdr42e2, Sdr9c7, Sec14l3, Sec24d,
Sec31b, Seh1l, Sel1l2, Selenom, Selenon, Selenop, Selenot, Sema3c, Senp2, Senp7, Sepsecs, Septin1, Septin14, SERPINA1, Serpina1f, SERPINA3, Serpina5, Serpina9, SERPINB1, Serpinb11, Serpinb12, Serpinb13, Serpinb6a, Serpinb9, Serpinf1,
Serpinf2, Sertm2, Sesn3, Setdb2, Setx, Sf3b3, Sfpq, Sfrp4, SFTPA2, Sftpc, Sp5, Sgca, Sgce, Sgcz, Sgf29, Sgk1, Sgk3, Sh2b3, Sh2d1b1, Sh2d2a, Sh3bgrl, Sh3gl2, Sh3rf1, Shank2, Shc1, Shcbp1,
Shfl, Shisa7, Shkbp1, Shoc1, Siglece, Simc1, Sirpb1a, Six6, Skap1, Sla2, Slamf1, Slc10a1, Slc11a1, Slc13a1, Slc17a4, Dda1, Slc1a5, Slc22a8, SLC22A9, Slc24a1, Slc25a11, Slc25a15, Slc25a18, Slc25a21, Slc25a24,
Slc25a4, Slc25a44, Slc26a6, Slc27a6, Slc29a2, Slc2a10, Slc2a12, Slc2a7, Slc30a3, Slc30a8, Slc34a1, SLC35E2B, Slc36a2, Slc36a3, Slc38a1, Slc38a9, Slc39a12, Slc39a8, Slc43a1, Slc43a3, Slc45a3, Slc49a4, Slc4a10, Slc4a3, Slc4a8,
Slc5a11, Slc5a6, Slc5a8, SLC60A2, Slc6a12, Slc6a2, Slc6a20b, Slc6a9, Slc7a11, Slc7a13, Slc9a2, Slc9a4, Slc9a7, SLC9C2, SLCO1A2, SLCO1B1, Slco1c1, Slco2b1, SLCO6A1, SLFN11, SLFN12L, Slit3, Slitrk1, Slitrk2, Sltm,
Smarcad1, Smc1a, Smco2, Smdt1, Smg9, Smim10l1, SMIM10L2B, Smim12, Smim18, Smim22, Smim40, Smim43, Smim44, Smim8, Smlr1, Smoc1, Smox, Smpd4, Smpdl3b, Smpx, Smyd4, Snapc5, Snrpa1, Snrpc, Snrpd2,
Snrpe, Snrpn, Sntb2, Snx11, Snx15, Soat2, Socs6, Sofu1, Sorbs2, Sorbs3, Sos1, Sostdc1, Sox10, Sox15, Sox30, Sox6, Spaca9, Spacdr, Spag1, Spam1, Spart, Spata16, Spata17, Spata21, SPATA31F1,
Spata31h1, Spata32, Spata46, Spata6l, Spata9, Spats1, Spats2, Spats2l, Spcs3, SPDYE21, Specc1l, Speg, Spg11, Sphkap, SPIN2B, Spink6, Spink7, SPINK9, Spint4, Spire2, Spmap1, Spmap2, Spmap2l, Spo11, Spock2,
Spock3, Spop, Sppl2a, Sppl3, Spred2, Sprr3, Sprr4, Spry1, Spta1, Sptbn2, Sptlc3, Src, Srgn, Srp68, Srrm3, Ssbp1, Ssbp3, SSX4B, St18, St3gal3, St3gal6, St6galnac1, St6galnac5, St8sia2, St8sia6,
Stab1, Stac2, Stat5a, Stil, Stk31, Stk35, Stk36, STON1-GTF2A1L, Strit1, Stx18, Stx7, Stx8, Styx, Styxl2, SULT1C3, Sult2a1, Sun5, Supt20, Susd3, Svop, Svopl, Svs3a, Swi5, Swsap1, Sycn,
Sycp2l, Sycp3, Syngr2, Synpo, Sypl1, Syt10, Syt12, Syt16, Syt5, Syt8, Syvn1, Taar1, Taar5, Tac4, Tacr3, Taf1b, Taf5, Tagap, Tagln, Tal1, Tank, TAS2R10, TAS2R13, Tas2r139, TAS2R14,
Tas2r142-ps5, Tas2r146-ps1, TAS2R4, TAS2R41, Tasl, Tbc1d8b, Tbcb, Tbccd1, Tbp, Tbx19, Tbx20, Tbx21, Tbx22, Tcaf2, Tcaim, Tceal8, Tceanc, Tcf19, Tcf7l2, Tchh, TCL1B, Tcof1, TCP10L, Tctn2, Tdo2,
Tdrd12, Tecpr1, Tecta, Tedc2, Tek, Polk, Terb2, Tes, Tex13b, Tex13d, Tex22, Tex28, Tex35, Tex48, Tfeb, Tff2, Tff3, Tfpi2, Tgfa, Tgfb1i1, Tgm3, Tgm4, Th, Them4, Them5,
Themis, Thnsl1, Thoc3, Tiam2, Tigd2, Timm21, Timm8b, Tirap, Tjp3, Tktl1, Tlcd3b, Tlk2, Tlr3, Tm2d3, Tm7sf3, Tm9sf4, Tmc1, Tmem128, Tmem140, Tmem14c, Tmem151b, Tmem160, Tmem175, Tmem182, Tmem203,
Tmem209, Tmem212, Tmem215, Tmem217, Tmem218, Tmem225, Tmem240, Tmem253, Tmem38b, Tmem40, Tmem45a, Tmem69, Tmem74, Tmem74b, Tmem86a, Tmem87a, Tmem87b, Tmem8b, Tmem92, Tmigd3, Tmod4, Tmprss11a, Tmprss15, Tmprss4, Tmprss7,
Tmt1b, Tmtc4, Tmub1, TNFAIP8L2-SCNM1, Tnfrsf14, Tnfrsf19, Tnfrsf1a, Tnfrsf1b, Tnfrsf8, Tnfsf10, Tnfsf18, Tnfsf4, Tnip3, Tnmd, Tnp1, Tnp2, Tollip, Tomm22, Tomm40l, Topors, Tor1b, TP53TG5, Tpcn1, Tpd52l1, Tph2,
Tpra1, Tprg1, Traf3ip2, Trap1, Trappc2l, Treml2, Treml4, Trex2, Trhr, Trib1, Trim10, Trim13, Trim14, Trim33, Trim43b, Trim5, Trim50, Trim52, TRIM6-TRIM34, Trim60, Trim61, Trim62, Trip10, Trit1, Trmt13,
Trmt6, Trp53rkb, Trpc4, Trpt1, Trpv3, Tshb, Tshz3, Tspan5, Tspoap1, Ttc21a, Ttf2, Ttyh2, Tub, Tulp2, Txndc12, Txndc15, Txndc8, Txnip, Txnl1, Txnrd1, Ubap1, Ube2c, Ube2e1, UBE2L5, Ube2q2,
Ube4a, Ubl4a, Ubqln2, Ubxn4, Uchl1, Uchl3, Ucma, Ucn3, Ucp1, Ucp3, UGT1A3, Ugt1a6a, Ugt1a7c, Ugt2a2, Ugt3a2, Umodl1, Umps, Unc13b, Unc13c, Unc5c, Unc79, Unc93a, Unc93b1, Uncx, Upb1,
Upk3b, Uqcr10, Uqcrq, Uri1, Urm1, Usf1, Ush1c, Usp18, Usp21, Usp32, Usp50, Usp7, Usp9y, UTP14C, Uts2, Uxt, Vbp1, Veph1, Vgll1, Vgll3, Vhl, Vldlr, Vma12, Vmo1, VN1R4,
VN1R5, Vpreb1a, Vpreb3, Vps33b, Vps4a, Vps50, Vps72, Vsig10, Vsig2, Vtn, Vwa3a, Vwa5a, Vwa8, Vwc2l, Wdr17, Wdr24, Wdr3, Wdr38, Wdr4, Wdr41, Wdr49, Wdr7, Wdr89, Wdr91, Wfdc11,
Whamm, Wipi2, Wnt16, Wnt8b, Wscd2, Xab2, Xcl1, Xirp1, Xk, Xkr7, Xkr9, Xpo5, Yif1b, Ythdc1, Ythdf1, Ywhae, Zap70, Zbed3, Zbp1, Zbtb7a, Zc3h12d, Zcchc4, Zfhx4, Zfp12, Zfp185,
Zfp207, Zfp260, Zfp276, Zfp346, Zfp37, Zfp462, Zfp474, Zfp536, Zfp553, Zfp622, Zfp703, Zfp74, Zfp775, Zfp830, Zfp90, Zfr2, Zftraf1, Zfyve19, Zg16, ZG16B, Zik1, Zkscan1, Zkscan17, Zkscan4, Zmat1,
Zmpste24, Zmynd19, Zmynd8, ZNF23, ZNF233, ZNF34, ZNF383, ZNF429, ZNF510, ZNF561, ZNF582, ZNF606, ZNF724, ZNF780A, ZNF845, ZNG1F, Znhit3, Zranb3, Zscan2, Zswim9
